Term: central nervous system disease
Species: Homo sapiens
Database: DISEASES (Jensen lab), experiments channel; confidence from 1 to 5
Description: A nervous system disease that affects either the spinal cord (myelopathy) or brain (encephalopathy) of the central nervous system.
Identifier: DOID:331
Synonyms: central nervous system diseases; central nervous system disorder; CNS Disease; CNS disorder
Parent terms: is a nervous system disease
Child terms with annotated genes: autoimmune disease of central nervous system (26); neurodegenerative disease (480); spinal cord disease (53); movement disease (121); Central Nervous System Infections (36); Central Nervous System Neoplasms (168); brain disease (4207); meningitis (2)
Further genes annotated only to more specific terms: 4419

Genes annotated directly (2):
- CBLC (Cbl proto-oncogene C): confidence 1, TIGA
- CEP128 (centrosomal protein 128): confidence 1, TIGA
